DRD1
Homo sapiens, Harmonizome dataset Pathway Commons Protein-Protein Interactions

dopamine receptor D1. This gene encodes the D1 subtype of the dopamine receptor. The D1 subtype is the most abundant dopamine receptor in the central nervous system. This G-protein coupled receptor stimulates adenylyl cyclase and activates cyclic AMP-dependent protein kinases. D1 receptors regulate neuronal growth and development, mediate some behavioral responses, and modulate dopamine receptor D2-mediated events. Alternate transcription initiation sites result in two transcript variants of this gene. [provided by RefSeq, Jul 2008] (NCBI Entrez Gene Database, 1812)

Link: http://www.ncbi.nlm.nih.gov/gene/1812
Set type: interacting protein
Association: protein-protein associations from low-throughput or high-throughput protein-protein interaction data
Measurement: association by data aggregation

Genes (21):
- RANBP9 (RAN binding protein 9)
- EPB41L2 (erythrocyte membrane protein band 4.1 like 2)
- SNAP23 (synaptosome associated protein 23)
- STX3 (syntaxin 3)
- CALY (calcyon neuron specific vesicular protein)
- SNAP25 (synaptosome associated protein 25)
- VAMP8 (vesicle associated membrane protein 8)
- HRH3 (histamine receptor H3)
- COPG1 (coat protein complex I subunit gamma 1)
- VAMP2 (vesicle associated membrane protein 2)
- SNAP29 (synaptosome associated protein 29)
- COPG2 (coat protein complex I subunit gamma 2)
- CAV2 (caveolin 2)
- VAMP1 (vesicle associated membrane protein 1)
- ADA (adenosine deaminase)
- GRIN1 (glutamate ionotropic receptor NMDA type subunit 1)
- VAMP3 (vesicle associated membrane protein 3)
- ADORA1 (adenosine A1 receptor)
- FLNA (filamin A)
- RANBP10 (RAN binding protein 10)
- DNAJC14 (DnaJ heat shock protein family (Hsp40) member C14)
